Organism: Mus musculus (genes given as human orthologs)
Source: Harmonizome dataset MPO Gene-Phenotype Associations
Set type: phenotype
Association: gene-phenotype associations from phenotyping studies of knockout mice
Measurement: association by various assays depending on phenotype

Genes (22):
- ALX3 (ALX homeobox 3)
- BGLAP (bone gamma-carboxyglutamate protein)
- CACNA1D (calcium voltage-gated channel subunit alpha1 D)
- CD38 (CD38 molecule)
- COL5A3 (collagen type V alpha 3 chain)
- DNAJC3 (DnaJ heat shock protein family (Hsp40) member C3)
- GCK (glucokinase)
- GDF11 (growth differentiation factor 11)
- GHR (growth hormone receptor)
- HPRT1 (hypoxanthine phosphoribosyltransferase 1)
- ILDR2 (immunoglobulin like domain containing receptor 2)
- INS (insulin)
- IRS2 (insulin receptor substrate 2)
- LEP (leptin)
- MIR375 (microRNA 375)
- MYD88 (MYD88 innate immune signal transduction adaptor)
- PDX1 (pancreatic and duodenal homeobox 1)
- PRLR (prolactin receptor)
- RPS6KB1 (ribosomal protein S6 kinase B1)
- SERTAD1 (SERTA domain containing 1)
- SOX9 (SRY-box transcription factor 9)
- TLR3 (toll like receptor 3)

Set: decreased pancreatic beta cell mass
reduced total physical bulk or volume of a pancreatic beta cell compared to the normal state (Mammalian Phenotype Ontology, MP_0009114)
Link: http://www.informatics.jax.org/searches/Phat.cgi?id=MP:0009114
